SSH1 (Saccharomyces cerevisiae): relations recorded in curated interaction databases

SSH1 interacts with COX4 (BioGRID) [PMID 23864706]; CPT1 (IntAct) [PMID 28183979]; GOT1 (IntAct/BioGRID) [PMID 18467557]; GPD1 (IntAct) [PMID 16554755]; NAB2 (BioGRID) [PMID 19840948]; ORM2 (IntAct/BioGRID) [PMID 18467557]; SEC63 (IntAct/BioGRID) [PMID 16093310]; SRP14 (IntAct/BioGRID) [PMID 18467557]; TIF1 (IntAct/BioGRID) [PMID 16554755]; WBP1 (IntAct) [PMID 16554755].